Gene group: Phosphatidylinositol transfer proteins (PITPN)
Species: Homo sapiens
Database: HGNC gene groups
Description: References: PMID:21275878.
Identifier: HGNC group 1151

Members (6):
- PITPNC1 (phosphatidylinositol transfer protein cytoplasmic 1)
- PITPNM2 (phosphatidylinositol transfer protein membrane associated 2)
- PITPNM1 (phosphatidylinositol transfer protein membrane associated 1)
- PITPNB (phosphatidylinositol transfer protein beta)
- PITPNM3 (PITPNM family member 3)
- PITPNA (phosphatidylinositol transfer protein alpha)
